DACH1
Homo sapiens, Harmonizome dataset ChEA Transcription Factor Targets

dachshund family transcription factor 1. This gene encodes a chromatin-associated protein that associates with other DNA-binding transcription factors to regulate gene expression and cell fate determination during development. The protein contains a Ski domain that is highly conserved from Drosophila to human. Expression of this gene is lost in some forms of metastatic cancer, and is correlated with poor prognosis. Multiple transcript variants encoding different isoforms have been found for this gene. [provided by RefSeq, Sep 2009] (NCBI Entrez Gene Database, 1602)

Link: http://www.ncbi.nlm.nih.gov/gene/1602
Set type: transcription factor
Association: target gene-transcription factor associations from low-throughput or high-throughput transcription factor functional studies
Measurement: association by data aggregation

Genes (1639):
AAMDC, AAR2, ABCA3, ABCB6, ABCB9, ABCF3, ABHD3, ABHD5, ABTB2, ACACA, ACAD10, ACADM, ACAP2, ACBD5, ACER3, ACOT13, ACP1, ACP2, ACTN3, ACTR10, ACTR1A, ADAM15, ADAM17, ADAMTSL4, ADAMTSL4-AS1,
ADAT2, ADCK5, ADCY3, ADD1, ADGRG6, ADI1, ADIPOR2, ADNP, ADPRM, ADRM1, AGBL5, AGFG1, AGL, AGO2, AHCYL1, AHSA2P, AIMP2, AKAP10, AKAP8, AKIRIN1, AKR1B1, AKTIP, ALAS1, ALCAM, ALDH3A2,
ALDOA, ALG3, ALKBH2, ALKBH3, ALKBH5, ALOXE3, AMDHD2, AMN1, AMZ2, ANAPC15, ANKFY1, ANKMY2, ANKRD13D, ANKRD16, ANKRD26, ANKRD52, ANXA11, AP2A1, AP2A2, AP5S1, AP5Z1, API5P1, APOM, AQP11, ARF3,
ARF6, ARFIP2, ARFRP1, ARHGDIA, ARHGEF12, ARHGEF17, ARID2, ARIH1, ARK2N, ARL1, ARL15, ARL16, ARL3, ARL6IP1, ARMC6, ARPC1A, ARPC5L, ARRB1, ARRDC1-AS1, ARRDC2, ARV1, ASAP2, ASB13, ASF1B, ASH1L,
ASPSCR1, ASXL1, ASXL2, ATAD1, ATG12, ATG16L2, ATG4D, ATIC, ATL2, ATP11B, ATP23, ATP2A2, ATP5F1E, ATP5ME, ATP6AP1L, ATP6V0A1, ATP9B, ATXN2L, AURKA, AURKAIP1, AVPI1, B3GALT4, B3GAT3, B3GLCT, B4GALT3,
B4GALT5, B4GALT7, BABAM2, BACC1, BACH1, BAD, BAIAP2L1, BANP, BAX, BBOF1, BCAR3, BCL2L1, BECN1, BICC1, BICD2, BICRAL, BIRC6, BKGD, BLMH, BLTP2, BMPR1A, BMS1, BOD1L1, BOLA1, BOP1,
BPTF, BRAP, BRD9, BTBD10, BTF3, BUB3, BUD13, BYSL, C10orf88, C11ORF48, C11orf68, C12orf57, C14orf119, C16orf46, C17orf75, C18orf32, C19orf25, C19orf33, C1orf52, C2CD3, C6orf62, C7orf25, C8G, C8orf33, C8orf82,
C9orf163, C9orf40, CA10, CALM2, CALM3, CAMK1D, CAMKMT, CAMSAP2, CANT1, CANX, CAPN7, CAPNS1, CASKIN2, CATSPERD, CAVIN3, CBFB, CBLL1, CBX3, CC2D1A, CCDC107, CCDC127, CCDC137, CCDC142, CCDC40, CCDC43,
CCDC47, CCDC57, CCDC59, CCDC83, CCDC85B, CCDC87, CCDC90B, CCDC92, CCDC97, CCN3, CCND3, CCNF, CCR10, CCS, CCT2, CD320, CD47, CDC34, CDC42EP4, CDCA3, CDCA5, CDCA7, CDCA7L, CDK13, CDK17,
CDK19, CDK2AP2, CDK3, CDK4, CDK5RAP1, CDKN2AIP, CDT1, CEBPA, CEBPB, CENPB, CEP19, CEP250, CEP57, CEP57L1, CEP95, CES2, CFAP54, CHAMP1, CHD1L, CHD9, CHKA, CHMP1A, CHMP2A, CHMP4A, CHMP4B,
CHPF, CHRAC1, CHST11, CIAO2B, CIAPIN1, CIMIP6, CIPC, CITED2, CKAP4, CKS2, CLCN2, CLCN6, CLCN7, CLDN1, CLDN6, CLEC16A, CLHC1, CLOCK, CLTB, CLTC, CMSS1, CMTR1, CNIH1, CNNM2, CNOT2,
CNOT3, CNPPD1, CNPY4, CNTD1, COA1, COG1, COG8, COMMD3, COMMD5, COMMD7, COMTD1, COP1, COPS7B, COQ9, CORO1C, CORO7, COX20, COXFA4L3, CPEB2, CPEB3, CPSF1, CPSF3, CPSF6, CREB3, CREB3L4,
CREBZF, CRELD1, CRIM1, CRIPT, CRY1, CSF3, CSGALNACT2, CSNK1A1, CSNK1G2, CSRP2, CSTB, CSTF1, CTBP1, CTBP1-DT, CTDNEP1, CTDSP1, CTNS, CTSC, CUL4A, CUL9, CYB561, CYC1, CYP1B1, CYTH1, CYTH2,
CYTH3, DALRD3, DAPK3, DAZAP1, DBNL, DCAF10, DCAF6, DCAF8, DCBLD2, DCP1A, DCUN1D1, DDB1, DDIT4, DDX20, DDX5, DDX50, DDX51, DDX54, DDX55, DEDD2, DEF6, DENND2A, DENND3, DENR, DERL2,
DGAT1, DGAT2, DIDO1, DIP2A, DLAT, DLG4, DLL4, DLSTP1, DMAC2L, DNAH2, DNAJB1, DNAJC27, DNAJC5, DNMBP, DNMT1, DNMT3A, DNTTIP1, DNTTIP2, DOCK5, DOHH, DPF2, DPH3, DPH7, DPY19L4, DPY30,
DRC10, DRC9, DSCC1, DSN1, DTNB, DUSP1, DUSP12, DUSP14, DUSP22, DUSP4, DUSP5, DVL2, DYNC1LI1, DYNC1LI2, DYNLL1, DYNLL2, DYNLT2, DYNLT2B, E2F4, E2F6, E2F7, ECE2, ECH1, EDC4, EDEM2,
EDRF1, EEF1A1, EEF1AKMT1, EEF1D, EEPD1, EFCAB13, EIF2B1, EIF2B4, EIF3B, EIF3G, EIF4A2, EIF4H, EIF6, EIPR1, ELAC2, ELMOD3, ELOB, ELP6, EMC1, EMC6, EME1, EME2, ENC1, ENDOD1, ENO1,
EPAS1, EPHA2, EPHA4, EPN1, EPS8L2, ERBIN, ERC1, ERP29, ERRFI1, ESR2, ETFB, ETHE1, EXO5, EXOC3L1, EXOSC4, EXOSC5, EXT1, EZH1, FAAP100, FADD, FADS2, FAF2, FAM131A, FAM149B1, FAM161B,
FAM20C, FAM216A, FAM227B, FAM53A, FAM76B, FANCI, FASN, FASTKD3, FASTKD4, FAT1, FAT4, FBH1, FBXL15, FBXL17, FBXL20, FBXL6, FBXO31, FBXO45, FBXO5, FBXW2, FBXW5, FBXW9, FCHSD2, FDPS, FEM1B,
FERMT2, FIBP, FITM2, FKBP14, FKBP9, FLOT1, FLVCR2, FMNL3, FOSL1, FOXA3, FOXH1, FOXJ2, FOXK1, FOXK2, FOXN3, FOXQ1, FRA10AC1, FRAT1, FRAT2, FRG1, FSCN1, FTH1P16, FTL, FUT4, FXR1,
FYTTD1, FZD2, G0S2, GAA, GADD45B, GAK, GARIN5B, GATD1, GCN1, GDF5, GDF9, GDPD5, GEMIN4, GEMIN7, GEN1, GFAP, GFUS, GGA3, GGCT, GGNBP2, GID8, GIT1, GLB1L, GLCE, GLI3,
GLMN, GLUD1, GMEB2, GNE, GNPTAB, GNPTG, GOLGA3, GOLGA4, GPAA1, GPATCH8, GPBP1, GPR137, GPT2, GRB2, GRK2, GRK4, GRK6, GSDMC, GSK3B, GSS, GSTO2, GTF2H1, GTF2H3, GTF3A, GTF3C3,
GTPBP4, GXYLT1, GZF1, H1-10, H1-10-AS1, H1-2, H2AC20, H2AC4, H2AX, H2BC11, H2BC12, H2BC17, H2BC21, H2BC3, H2BC5, H3-3B, H3C2, H3C3, H4C1, H4C8, HAUS2, HDAC2, HDAC4, HEATR5B, HECTD2,
HEMK2, HERPUD2, HES1, HINT1, HIPK2, HIRA, HIRIP3, HM13, HMGA1, HMGA2, HMGN4, HNRNPA0, HNRNPA2B1, HNRNPAB, HNRNPH3, HNRNPK, HNRNPUL2, HOOK2, HPS4, HPS5, HSF1, HSP90AB1, HSP90B1, HSPA1B, HSPA4,
HSPA6, HSPD1, HSPE1, ICAM5, ID1, IDE, IFI27L1, IFT122, IFT57, IGF2BP2, IGF2BP3, IGF2R, IGHMBP2, IKZF5, IL4I1, ILF2, ILF3, ILK, ILKAP, IMMT, IMPA2, INHA, INO80, INPP5F, INSR,
INTS1, INTS15, INVS, IREB2, IRF2BP1, IRF2BP2, IRF2BPL, IRGQ, ISCU, ITGA3, ITGAV, ITGB5, JAGN1, JKAMP, JMJD4, JMJD6, JPT2, JRKL, JUNB, JUND, KANSL1, KANSL3, KAT14, KBTBD2, KBTBD3,
KBTBD4, KCNB1, KCNC4, KCNMB4, KCTD10, KCTD11, KCTD13, KCTD5, KDM2A, KDM7A, KDM8, KHDRBS3, KHK, KIAA1958, KICS2, KIF11, KIF21A, KIF9, KIFBP, KIFC2, KLC4, KLF15, KLF16, KLF7, KLHL18,
KLHL32, KMT2E, KMT5C, KPNB1, KRABD2, KRCC1, KYAT1, LAMA3, LAPTM4A, LASP1, LDLR, LENG8, LETM1, LETMD1, LHB, LINC01547, LIPA, LMBRD2, LMLN, LMNB1, LOXL4, LRATD2, LRCH3, LRP6, LRPAP1,
LRR1, LRRC14, LRRC24, LRRC37A5P, LRRC46, LRRC8A, LRRC8B, LRSAM1, LRTOMT, LSG1, LSM14A, LSM14B, MAEA, MAF1, MAFA, MAFG, MAGEF1, MAGI3, MAGOH, MAK16, MAN1A2, MANBAL, MANF, MAP1S, MAP2K2,
MAP2K7, MAP3K11, MAP3K3, MAPK1IP1L, MAPK8IP1, MAPK8IP3, MAPKAPK5, MAPKBP1, MAT2A, MATCAP1, MAZ, MBD4, MBOAT2, MBTPS1, MCM2, MCM3AP-AS1, MCOLN1, MDGA1, MDH2, MEA1, MED12L, MED13, MED20, MED23, MED26,
MEF2A, MEF2B, MEIG1, MELK, MELTF, MEPCE, METTL21A, METTL23, MFSD11, MGA, MGAT5B, MGME1, MIDEAS, MIEN1, MIF4GD, MINDY1, MIR22HG, MKRN2, MKS1, MLEC, MLLT10, MLXIP, MMAA, MMS19, MOCS3,
MOV10, MPDU1, MPLKIP, MRGBP, MRPL10, MRPL12, MRPL17, MRPL21, MRPL32, MRPL36, MRPL44, MRPL49, MRPL51, MRPL53, MRPL58, MRPS18B, MRPS23, MRPS24, MRPS33, MRPS34, MRPS7, MSL2, MT2A, MTBP, MTCH1,
MTCH2, MTERF4, MTF2, MTFR2, MTG2, MTHFS, MTMR2, MTRFR, MTRR, MUC1, MVK, MXD4, MYL6, MYLIP, MYNN, MYO18A, MYO19, MYPOP, N4BP2, NAA16, NAA25, NAA30, NAB2, NAIF1, NANP,
NANS, NAPB, NAPRT, NAV2, NBPF1, NCAPD2, NCAPD3, NCBP2, NCOA3, NCOA5, NCOR1, NDRG1, NDST2, NDUFAF5, NDUFB1, NDUFB2, NDUFS3, NDUFS6, NDUFS7, NECAB3, NEDD1, NEK4, NEMP2, NEURL2, NFE2L1,
NFE2L3, NFKBIB, NFS1, NFYA, NIN, NIPBL, NKAIN4, NKIRAS1, NME1-NME2, NME3, NOC4L, NOCT, NOG, NOL7, NOL9, NOP14, NOP2, NOP53, NOTCH1, NOXA1, NPAS2, NPC1, NPDC1, NPM1, NR1H3,
NR2C2, NR4A3, NRP2, NSD2, NSUN2, NT5C, NT5C3A, NT5DC2, NT5DC3, NT5E, NUCB2, NUDT16, NUDT3, NUFIP2, NUP214, NUP37, NUP62, NUP85, NUTF2, NXF1, NXPE3, OARD1, OGDH, OGFOD3, OGFRL1,
OMA1, OPA1, OPLAH, OPRL1, ORMDL1, OSBPL1A, OSBPL3, OSBPL8, OSER1, OTUD1, OTULIN, OVCA2, OXLD1, OXNAD1, OXSM, P3H1, P4HB, PA2G4P4, PAAF1, PABPC4, PACS1, PAF1, PAFAH1B1, PAGR1, PAK1,
PAK2, PALS2, PANK3, PARD6A, PARD6B, PARP2, PARP6, PARPBP, PATJ, PAWR, PCBP1, PCBP2, PCGF2, PCGF3, PCID2, PCIF1, PCMTD2, PCNT, PCNX1, PCNX3, PDCD10, PDCD5, PDCD6, PDE4A, PDK1,
PDK2, PDRG1, PDZD9, PEBP1, PELI2, PEX12, PEX3, PEX6, PFN2, PFN4, PGAM1, PGAM5, PHF1, PHF14, PHKG2, PHLDA1, PHTF1, PIDD1, PIGG, PIGH, PIGL, PIGW, PIGX, PIGZ, PIM1,
PIP4K2A, PLAG1, PLAGL2, PLCD3, PLEC, PLEKHA8, PLEKHM3, PLK2, PMF1, PMS2, PNMA1, PNPT1, POFUT1, POFUT2, POLD1, POLDIP2, POLDIP3, POLG, POLH, POLR1A, POLR2A, POLR2C, POLR2E, POLR2H, POLR2L,
POLR3E, POMT2, PPARD, PPDPF, PPFIA3, PPIA, PPIL4, PPM1G, PPM1M, PPP1R12A, PPP1R12C, PPP1R37, PPP1R3D, PPP1R9B, PPP2R5A, PPP4R1, PPP4R1L, PPP4R3A, PPP5C, PPP6R1, PPWD1, PRCP, PRDM10, PRDM4, PRDX2,
PRELID3B, PRIMPOL, PRKAB1, PRKAB2, PRKCA, PRKCE, PRKCQ, PRMT1, PRMT5, PRMT6, PRORSD1P, PRUNE1, PSMA7, PSMB3, PSMC3IP, PSMC4, PSMD3, PSME3, PSME4, PSMG1, PTBP1, PTDSS2, PTEN, PTK2, PTK6,
PTMA, PTPN1, PTPN21, PTPRE, PTS, PUF60, PUM2, PURB, PUS1, PVR, PWP2, PYCR3, PYM1, PYY, QTGAL, R3HCC1L, RAB11A, RAB21, RAB33B, RAB34, RAB35, RAB3IP, RAB5IF, RAB6A, RABGEF1,
RABGGTB, RABIF, RAC3, RAD23A, RAD23B, RAD9A, RAD9B, RAI14, RALA, RALGAPB, RALY, RAN, RAP1B, RAPGEF1, RBBP4, RBKS, RBM18, RBM34, RBM39, RBM45, RBM4B, RBPJ, RECQL4, REEP3, REL,
RELA, RERG, RETREG2, REV1, REX1BD, REXO1, RFC1, RFXANK, RGL2, RGS9BP, RHBDD1, RHOF, RIC8B, RIOX2, RITA1, RMI1, RMND5B, RNASEK, RNF114, RNF126, RNF130, RNF213, RNF8, ROCK2, RP9,
RPAIN, RPAP2, RPAP3, RPL10A, RPL12, RPL15, RPL18, RPL26L1, RPL27, RPL28, RPL36AL, RPL38, RPL39L, RPL5, RPLP0P2, RPP21, RPRD1B, RPS11P5, RPS14, RPS15P5, RPS21, RPS5, RPS7, RPS9, RRAS,
RRP8, RSAD1, RSF1, RSPRY1, RTCA, RTF2, RTN4RL2, RTTN, RUBCN, RUFY2, S100A13, SACK1D, SACK1E, SACM1L, SAMD10, SAMD4A, SAR1A, SAR1B, SART3, SAV1, SCAF1, SCAF11, SCAI, SCAMP3, SCAMP5,
SCLY, SCO1, SCRIB, SCRN1, SCRN2, SDC1, SDC4, SDHA, SEC14L1, SEC22C, SEC61A2, SEC61G, SEC62, SEL1L, SELENOH, SEMA7A, SENP3, SERINC3, SERPINE2, SERPINH1, SERPINI1, SERTAD2, SESN1, SETD5, SF3B2,
SFT2D1, SFXN2, SGMS1, SGPP1, SGTA, SH2B3, SH2D4B, SH2D6, SH3BGR, SH3YL1, SHARPIN, SHISA2, SHOC2, SHPK, SHTN1, SIRT1, SIRT5, SIX1, SIX5, SKA3, SKAP2, SKI, SKIDA1, SKP2, SLBP,
SLC12A2, SLC16A6, SLC17A9, SLC20A1, SLC22A15, SLC22A4, SLC25A10, SLC25A19, SLC25A22, SLC25A24, SLC25A25, SLC25A28, SLC25A32, SLC29A2, SLC2A4, SLC33A2, SLC35B1, SLC35G1, SLC38A10, SLC39A3, SLC39A7, SLC44A1, SLC52A2, SLC5A6, SLC7A6,
SLC9A5, SLIRP, SLITRK5, SLK, SLX9, SMAD3, SMARCA2, SMARCA4, SMARCC2, SMARCD2, SMARCE1, SMCO4, SMG6, SMG9, SMIM29, SMIM7, SMPD1, SMURF2, SNAI1, SNAPC1, SNAPC2, SNAPC5, SNHG11, SNRPD1, SNX14,
SNX17, SNX33, SOAT1, SOCS3, SOCS4, SOS1, SOS2, SOST, SP4, SPAG7, SPAG9, SPATA20, SPHK2, SPMIP4, SPOP, SPSB3, SPTY2D1, SQSTM1, SRCAP, SREK1, SRGAP1, SRP68, SRPK1, SRRD, SRRM2,
SRSF1, SRSF2, SRSF3, SRSF6, SS18L1, SSBP1, SSBP2, SSH1, SSH2, SSNA1, SSPN, ST3GAL1, ST7L, STAMBPL1, STARD10, STIP1, STK10, STK32C, STKLD1, STT3B, STX16, SUFU, SUGCT, SUMF2, SUV39H2,
SVIL, SYCE2, SYDE2, SYNGR2, SYNGR4, SYNM, TACO1, TADA2A, TAF10, TAF4, TAF6, TAMM41, TAOK1, TARBP2, TAS1R1, TBC1D16, TBC1D17, TBC1D20, TBC1D23, TBC1D5, TBCC, TBL1XR1, TBX6, TBXAS1, TCF19,
TCHP, TCIRG1, TCTN1, TDG, TEAD1, TEAD3, TEFM, TENT4A, TFAM, TFAP2C, TFPT, TFRC, THAP12, THAP2, THAP8, THBD, THBS3, THEM6, THOC6, TIGD5, TIGD7, TIMP2, TINF2, TIPARP, TK1,
TKFC, TLCD2, TLNRD1, TM2D3, TM4SF19, TM9SF1, TM9SF2, TM9SF3, TMED4, TMEM101, TMEM116, TMEM120B, TMEM131, TMEM134, TMEM143, TMEM147, TMEM175, TMEM179B, TMEM198, TMEM230, TMEM256, TMEM259, TMEM41A, TMEM65, TMEM80,
TMEM92, TMEM9B, TMPO, TMSB10, TMTC3, TMX1, TNIK, TNK2, TNNC2, TNRC18P2, TNS2, TOB2, TOLLIP, TOMM34, TOMM6, TONSL, TOP1, TP53BP2, TPGS1, TPRN, TRA2A, TRA2B, TRAF2, TRAF4, TRAF6,
TRAF7, TRAFD1, TRAM2, TRAPPC1, TRAPPC10, TRAPPC12, TRAPPC5, TRERF1, TRIB1, TRIB2, TRIM25, TRIM26, TRIM37, TRIM41, TRIM46, TRIM47, TRIM52, TRIM7, TRIM8, TRIP13, TRMO, TRMT5, TRPC4AP, TRPM7, TSEN54,
TSLIG1, TSNARE1, TSPAN4, TSR3, TSSC4, TSSK6, TTC13, TTC7A, TTC9C, TTI1, TTLL7, TUBA1C, TUBB2A, TUBB4B, TUFT1, TULP3, TUSC2, TVP23B, TWNK, TWSG1, TXN, TXNIP, UBA2, UBE2G2, UBE2K,
UBE2MP1, UBE2Q1, UBE2V1, UBE2Z, UBE3C, UBTD1, UBTF, UBXN7, UGCG, UGP2, UNC13D, UNC50, UQCC6, USB1, USP1, USP12, USP15, USP22, USP24, USP3, USP31, USP34, USP36, USP4, USP42,
USP5, UTP23, UTP4, VAPA, VAPB, VASP, VCL, VDAC2, VEZF1, VMA12, VPS16, VPS26B, VPS26C, VPS28, VPS29, VPS35, VPS37B, VPS53, VPS9D1, VRK3, VSIR, VSNL1, VTI1B, VWA8, WAC,
WARS2, WASHC4, WASL, WBP2, WDFY2, WDR37, WDR45B, WDR53, WDR54, WDR62, WDR74, WDR81, WDR83OS, WDR89, WDR90, WFDC3, WIPI2, WNK1, WTAP, WWC2, XPOT, XRN2, XXYLT1, YAP1, YARS2,
YBEY, YIF1A, YME1L1, YWHAG, YWHAQ, ZBTB1, ZBTB11, ZBTB12, ZBTB25, ZBTB35, ZBTB39, ZBTB4, ZBTB45, ZBTB5, ZC2HC1C, ZC3H10, ZC3H3, ZC3H6, ZCCHC8, ZCWPW1, ZDHHC16, ZDHHC3, ZER1, ZFAND3, ZFAS1,
ZFAT, ZFP2, ZFP30, ZFP36L1, ZFPL1, ZFR, ZFTRAF1, ZFYVE21, ZFYVE27, ZGPAT, ZHX1, ZMAT3, ZMIZ1, ZMYND19, ZMYND8, ZNF114, ZNF133, ZNF146, ZNF18, ZNF207, ZNF22-AS1, ZNF236, ZNF248, ZNF250, ZNF251,
ZNF296, ZNF3, ZNF319, ZNF335, ZNF34, ZNF410, ZNF446, ZNF490, ZNF512B, ZNF517, ZNF526, ZNF527, ZNF565, ZNF576, ZNF579, ZNF580, ZNF583, ZNF594, ZNF639, ZNF653, ZNF696, ZNF7, ZNF706, ZNF75A, ZNF76,
ZNF767P, ZNF768, ZNF770, ZNF775, ZNF783, ZNF787, ZNF812P, ZNFX1, ZNHIT2, ZSWIM1, ZSWIM3, ZSWIM7, ZWINT, ZZZ3
